Excitatory Amino Acid Agents
Homo sapiens, Harmonizome dataset CTD Gene-Chemical Interactions

Link: http://ctdbase.org/detail.go?type=chem&acc=D018683
Set type: chemical
Association: gene-chemical associations by manual literature curation
Measurement: association by literature curation

Genes (33):
GCLC, GADD45A, SLC17A7, DRD3, SLC30A3, MAPK9, CAMK2A, MAP2, MAPK3, PARP1, TNF, JUN, HMOX2, BID, CTNNB1, ADARB1, PTGER2, RELA, HTR2B, CASP3, APP, MAPK1, SOD2, CRH, KNG1,
GLRA3, BCL2, MAPK8, PIK3CA, GSK3B, PTGS2, MAP2K4, SLC1A1
